Cyriopagopus doriae: curated Gene Ontology annotations
Source: UniProt-GOA
Evidence codes: EXP inferred from experiment

extracellular region (cellular component, GO:0005576)
- A0A0J9X1W9 (Mu-theraphotoxin-Hd1a): located in, EXP PMID:25754331
